Organism: Homo sapiens
Source: Enrichr library Rummagene kinases
Set type: gene sets mined from supplementary tables of open-access papers
Resource: https://rummagene.com/

Genes (1030):
ZBTB38, SLC12A7, HOXD1, NKAP, PLOD2, MCL1, ZBTB18, DDI2, PIGG, CSNK2A1, SSTR2, ZNF277, GMFB, PIK3CB, CADPS2, IGF2R, RBM25, SPART, ARHGAP12, PHF12, CILK1, ZNF317, CHEK2, DCBLD2, SMTNL2,
SLC38A9, ASB16, RPL4, RAP1B, MAT2B, CDC42BPA, SALL3, FBXO33, LUC7L3, MLLT6, RUNDC1, RPS15A, LRP6, SEC11A, RAB3IP, TSPYL1, ATXN1, NAA35, PHF20, MDFIC, PANK3, GPR161, HPRT1, LMTK2, SIK1,
ANKFY1, SCARB1, MAPK6, VCP, CBY1, DAD1, NACC2, NREP, SACK1D, HUWE1, EPHA4, VNN1, TMCO1, SMOC1, KMT2A, VANGL1, KMT2D, SATB2, RAG1, NIP7, TANGO2, TMEM168, RFT1, B4GALT5, EFR3A,
INSIG1, AKAP11, RACGAP1, ANKIB1, THRA, ADARB2, ZC3H6, PMP22, RDX, ZFAT, DCPS, LIG4, KLF2, CAPN1, CSPP1, RPL38, RNF41, TNS1, CREB5, EPC1, EGLN3, KLHL15, KDELR1, ATXN10, EIF3E,
LCLAT1, DICER1, RNF149, NCOA2, ARPC1A, PPP1R7, COX10, HABP4, CCT6A, PTPN4, SEC16A, SLC39A6, EPG5, KLF6, NF2, RPN1, TBCEL, VAMP3, LARP4B, WAC, UBE4A, RAD23B, LMBR1L, DDAH1, SKIL,
CEP152, AVL9, LPGAT1, ACP6, ROMO1, RAB5B, PCSK6, SYBU, ESR1, ANKRA2, UBC, LDLR, TANC1, STARD13, MED12, CDV3, ENPP2, PPP6R1, ACAD8, SNX5, USP25, ZBTB44, SLC41A1, NOM1, KIF5A,
ZBED4, RBBP8, KLHL28, MET, IPMK, RNF103-CHMP3, ZBTB8A, TMEM242, USP3, SFTPA1, VHL, WASL, SLC35E2A, ACTR10, ANKHD1, SHANK2, ITPK1, NIPA1, POP7, IL5, STX6, BLTP2, TIMP2, MRPS25, ZNF12,
RNF11, PSTPIP2, N4BP1, NFIA, WDR47, SP1, UQCRB, TP53, TMEM64, RNF103, DNAJB4, SERTAD2, TRIM71, HOXD9, CBX2, HMGA2, ITM2B, MED18, HIPK3, SH3BP4, EHMT1, FKBP10, NFX1, XPO4, JMY,
PPP1R14C, AGPAT3, TNFRSF10D, HMGCS1, BTBD3, ACADSB, AP3B2, RAB11FIP1, ZBTB7A, CEMIP2, PPHLN1, CHERP, FKTN, ARHGEF26, ATP2C1, BTF3L4, MBD4, MAPRE3, POLG, SLC39A10, ADNP, LYPLA1, MAPK1, ALDOA, MCM7,
TBPL1, SAR1B, MIER3, DPYSL2, RBM20, FEZ2, TNPO1, UBE2W, ATP1B3, DDX6, SOX4, PAFAH1B2, KDELR2, NUCKS1, AGO3, NCAPD2, WDR31, NFE2L1, RPRD2, ZNF292, BNIP3, VPS4B, PAPOLA, RAN, TNFRSF10A,
GNAI3, ARL6IP1, SLC35E2B, OLA1, GDA, MSL1, ATP11C, GFPT1, FAM47E, CCNA2, FIG4, WBP1, S1PR3, CEP55, RPS29, SMCR8, SLC10A3, LIFR, ACSL4, SRGAP1, SUN2, DEPDC1, KIAA1191, ADM2, FAM91A1,
ATXN3, SPATA2, PPP1R10, AMMECR1, RORB, MINPP1, IER3IP1, DUSP10, ATRAID, NCOR1, LRRC8D, TFG, FOSL2, ABCG8, RNF38, PPP2R3C, CA12, GATC, UHMK1, UBE3C, UBR5, PLEKHS1, NAA25, SLC1A2, RRAGD,
CDS1, FLNC, LIPA, UBB, NUS1, ZIC5, MYLIP, PURB, METTL2A, CCDC137, SOCS6, TNKS, ZNF99, AP1G1, CPEB3, ANKRD50, TNKS2, OMD, ATF7, TIMM23, RAB1A, PPP3CA, NPAT, IL1RAP, WNK1,
RUNX3, VPS13D, ANKRD66, DHX30, BTG1, EIF2AK1, FZD6, KLF7, NFIB, CINP, ORC1, ARID5B, ARL4A, COA3, SEC23B, ZKSCAN2, ACSL3, MCC, BCOR, KDM2A, DYNC1LI2, JADE1, MTPN, PPP1R15B, GID4,
STC1, FOSL1, MRPS35, UGT8, PCF11, KIF1A, TRIO, ST3GAL6, PCMT1, RAB14, MED17, QKI, ENPP4, SPTSSA, TNFRSF10C, BIRC8, EDIL3, PTCH1, UBR1, ZSCAN25, DUT, ITGB8, EOGT, ANG, RLIM,
DZIP3, HIPK2, PRDM4, HBP1, NAA50, ARSB, PRR23A, BAMBI, MSL2, NARS1, IGF1R, SLC46A1, ACVR2B, DDX5, ZNF208, SMAD4, ENPP5, PDZD11, CERCAM, ZNRF3, PCNP, ZNF692, CCNG2, E2F7, ATG16L1,
DCUN1D3, ACBD5, ZNF562, NDUFS1, STC2, LTBR, G0S2, KLHL20, ZDHHC4, AGO4, POC1B-GALNT4, HELB, SNTB2, TET2, EREG, LONP2, IL6ST, LMBRD2, ZNF729, C2CD5, KCNQ5, CLIP1, UBL3, CLIC4, UBE2D2,
RGMB, G6PC1, CBFB, KDM3B, SNTB1, RBM43, KCTD20, PTK6, LONRF1, FSTL5, SLC38A2, CLDND1, DAAM1, PIGS, STK38L, WIPF2, TSC22D1, RBBP6, TCF7L2, ZNF354B, ZNFX1, NEO1, CDK5R1, ZNF711, FLYWCH2,
FAM217B, MID1IP1, VGLL4, ZWINT, ODF4, HSF2, IFNLR1, RALGAPB, EXOC5, CUL3, PDIK1L, KDM3A, EIF3A, CYP20A1, BICD2, ASPM, CMPK1, AKIRIN2, PURA, CCDC126, IMMT, GPR75, NDUFA5, ARHGAP1, ZNF644,
E2F1, TSHZ1, FOXK1, CLCN3, PLEKHH1, GNPTAB, IGF2, KLHL21, GRB10, TMBIM6, SFT2D2, TET3, DPY19L1, BAHCC1, TNRC6A, RBM27, HOXB3, FOXJ3, LONRF2, CDC50A, CAV2, FOXQ1, PTGR2, BROX, SNRPD3,
NRBF2, MFF, RC3H2, CCDC134, SESN2, ZNF107, NPTX1, FBXO34, SLC35E1, MASTL, GALNT4, PPP6R3, TENT2, PDP2, CSRNP3, URGCP, MTHFD2, OTUD4, NDUFV2, LDHD, CHIC1, CYLD, IQGAP3, SHISA9, IRF1,
LONRF3, PMEPA1, TSPAN5, SF3A1, LAMC1, POLR2A, METTL2B, RPF2, SRSF1, OTUD3, HSPA8, RAB10, ATP6V0D1, MSMO1, TBC1D13, CNST, FAM216A, KCTD10, PDE8A, PLEKHA1, ATP11B, SECISBP2L, EIF3F, ARAP2, PCGF5,
CCND1, UBE2D3, KLHL36, WDR74, IGFBP5, MRPL37, NID1, HOXD11, KIAA0319L, PTCD3, SLC41A3, SUMO1, QSER1, PRUNE2, BRWD1, MANBAL, RCAN1, UBE2K, PEG10, ARID4B, PSMB5, KCNB1, GPRC5A, TTC3, FAM47E-STBD1,
STARD7, CPEB2, AGL, CSNK2A3, STX16, CSNK1A1, CNOT6, ZEB1, DSC2, PRPF38A, MAVS, MTMR9, SLC16A7, ALDOC, MLLT10, CDK5RAP1, EIF4EBP2, TROAP, TARDBP, NR2C2, DSEL, TP53INP1, EHHADH, MYO5A, PTPRG,
TASL, BCL2L2, COX20, DAPK1, GRAMD4, RAP1BL, TXNIP, VPS37A, FEM1C, SFTPA2, RPP14, MAPKAPK5, KRIT1, PHACTR4, NUFIP2, CEP170, PFKFB3, EIF3I, CNOT4, INTS3, SBF2, SLC35E3, DUSP18, MTMR4, PPIG,
SERTAD3, IFITM1, TSPAN3, RNF20, DSTYK, SCO1, SYNCRIP, RPA2, LEFTY1, CDC5L, SLC38A1, SLC25A3, ATF7IP, FAM114A1, CKAP5, ERBIN, VEZT, WNK3, PTP4A1, MBNL3, SH3BP2, MAP7, HELZ, RNF114, FBXL18,
APOL6, G3BP2, RO60, PHAF1, BCLAF3, RCHY1, UBE2G1, PLEKHF2, TNRC6B, BIRC6, TET1, KLRD1, JARID2, XIAP, KCTD12, FBN2, G3BP1, USP13, LZIC, USP11, SPHK2, OSBP, TMOD3, CXCL12, TRPC3,
CDH11, ASF1B, HMGXB3, CDK19, RAB12, MAP4K5, TBC1D9, TRIM23, USP47, TPP1, HADHA, ZSWIM6, ZNF268, MB21D2, UQCRFS1P1, ANKRD9, NABP1, ARL4C, ZNF451, MSANTD4, ATP6V0E1, DDX17, NKAPD1, DDX3Y, KLF3,
PHF10, LMLN, TIMM50, KIF14, YY1, PPP1CC, PIKFYVE, USP6, CDK2AP2, RNF125, AHRR, DDR2, KCNJ10, ZNF91, DNM2, PRKCSH, CDC7, SLC6A6, POGZ, SRSF2, NRP1, RABL3, MRPL52, SESTD1, OAS3,
FXR1, IL23R, IFITM3, EBPL, TNFRSF10B, DLC1, TULP4, SKAP2, MGAT4A, ASH1L, CHMP3, PTAR1, NDEL1, SMIM14, RFX7, TMTC1, AZIN1, BHLHE40, EPC2, TERF2, PRR23B, NDUFA7, CFL2, ZNF3, ZBTB4,
PSAP, RFC2, TRIM28, RTN3, S1PR2, ZFYVE9, WEE1, ABCD2, MYBL1, ATP6V1B2, PNMA5, ARMCX2, CRAMP1, SMC4, ZMAT3, SNAP25, MDM4, MAML1, FNDC3A, NAP1L1, MED8, LIN7C, VPS54, RPS11, CEP43,
MAOA, PTER, DYNLL2, UGDH, UTP20, HERPUD1, RFXAP, ATP11A, TGOLN2, VPS37B, HCFC2, DTX4, USP31, GRSF1, BCL2L15, RNF213, YWHAG, GPBP1, FSTL1, FSD1L, RNF44, RPS6KA5, CDK4, SUGT1, CCNB1,
KIF13A, PDRG1, TGFBR2, OSBPL8, NCKAP1, ASAP2, BCAT1, GAN, MAPK13, GIGYF2, CRLS1, SKIDA1, TIMM23B, SRRM2, ALDH3A2, SUPT16H, PIGA, OCRL, SAMD12, VAPB, TAB2, MYH14, STAT3, CLN6, PPP1R12C,
TRPM7, PRNP, KBTBD7, ALG13, ATMIN, BUB1B, CDCA4, MACF1, MIGA2, ELL2, EIF4G3, UQCR10, CLCN5, RNGTT, TSC22D2, SNAPIN, ASAP1, TAOK1, SAMD8, MYH11, KCTD3, PARP1, NFYC, BMERB1, TBL1XR1,
MMGT1, PLA2G12A, ZNF484, POLR1B, FAM135A, MREG, SLC31A1, SOBP, CEP120, UQCRFS1, QSOX1, LGALSL, BAG5, MICOS10, PRDX6, PAN3, PURG, ARPC2, FBXO10, BCL2L11, BLCAP, POFUT2, ZNF24, SDC4, MLEC,
TGFBR3, SKA3, OGT, RAP2C, CPS1, RRP15, CAMTA1, PABPN1, CDKN1A, USP32, GPR82, APH1A, BMP3, LTN1, SERTAD4, CAND1, UBR7, DNAJA1, M6PR, NOTCH2, DCP2, TRIM10, SCP2, FASTK, CUTA,
WDR1, SEC61G, CCND2, ZCCHC14, PIM2, TUBB4B, DYNC2I2, LDOC1, STRN3, CNOT1, FBXO28, SMARCAD1, KMT2C, NUDT21, TRIM11, SIK3, EIF4E2, LSM14A, ZNF266, NADK2, SMARCD2, TMUB1, LDHB, LMBR1, GP2,
FKBP2, CHD7, ATP6V1C1, CYB5D1, MIER1, ZNF275, ASGR1, RNF4, WDR26, EIF5B, SERINC3, CHD9, PXK, RREB1, SLC20A1, PRMT3, SLC9A2, MYO1D, FMR1, DGKH, TSLIG3A, DHX57, RNPEP, FEM1B, POLR1D,
SLAIN1, CAMSAP2, ANKRD52, IPO9, MFHAS1, PKN2, CAPRIN2, TSPYL6, KREMEN1, VPS35, ZFYVE26, PNRC1, ZHX1, ARL6IP6, UBL7, TSC1, CUL5, RPS27A, EXOC4, STK4, MAP3K9, CLEC12B, RAB34, CCR6, CPEB4,
ZBTB7B, MAPRE1, VEZF1, EDN1, TCF4, TRIB1, UCHL5, ULK2, AK2, EGFR, AR, PRKAA1, RDH11, FAM120A, FRK, DLG5, PRRG4, CTDP1, UBN2, RAB3GAP2, POFUT4, TMPO, TRAP1, PRPF4, F2RL1,
MBNL1, PIK3R2, ZNF800, CNBP, PAN2, PRR23C, EIF4G2, MARCKS, TRIM37, ZNF561, POLR2D, IMPDH1, CDADC1, ERP44, PEX13, MOCS2, HADHB, SMAD5, ANKHD1-EIF4EBP3, ZMIZ2, ARSA, ACIN1, EFNA5, MUC16, CALM2,
HOXA5, DPP8, ZNF217, STK38, DCTPP1

Gene set: PMC8582303-peerj-09-12353-s001.xlsx-454-ACVR1 ACVR1
Study: PMC8582303
